# P00031 Inflammation mediated by chemokine and cytokine signaling pathway

Organism: Rattus norvegicus
Source: miEAA, miRWalk Pathways mature

microRNAs (5):
rno-miR-21-5p rno-miR-132-3p rno-miR-290 rno-miR-494-3p rno-miR-384-5p
